Set: TPM3
Species: Homo sapiens
Database: Harmonizome dataset NURSA Protein-Protein Interactions
Description: tropomyosin 3. This gene encodes a member of the tropomyosin family of actin-binding proteins. Tropomyosins are dimers of coiled-coil proteins that provide stability to actin filaments and regulate access of other actin-binding proteins. Mutations in this gene result in autosomal dominant nemaline myopathy and other muscle disorders. This locus is involved in translocations with other loci, including anaplastic lymphoma receptor tyrosine kinase (ALK) and neurotrophic tyrosine kinase receptor type 1 (NTRK1), which result in the formation of fusion proteins that act as oncogenes. There are numerous pseudogenes for this gene on different chromosomes. Alternative splicing results in multiple transcript variants. [provided by RefSeq, May 2013] (NCBI Entrez Gene Database, 7170)
Link: http://www.ncbi.nlm.nih.gov/gene/7170
Set type: interacting protein
Association: protein-protein associations by co-occurrence of proteins in complexes recovered using IP-MS
Measurement: protein complex by immuno-precipitation followed by mass spectrometry

Genes (1):
TPM2
